# systemic scleroderma

Organism: Homo sapiens
Source: Harmonizome dataset GWASdb SNP-Disease Associations
Set type: disease
Association: gene-disease associations by manual GWAS curation
Measurement: genetic association by data aggregation from genome-wide association and other genetic association studies

A scleroderma that is characterized by fibrosis (or hardening) of the skin and major organs, as well as vascular alterations, and autoantibodies.. A chronic multi-system disorder of CONNECTIVE TISSUE. It is characterized by SCLEROSIS in the SKIN, the LUNGS, the HEART, the GASTROINTESTINAL TRACT, the KIDNEYS, and the MUSCULOSKELETAL SYSTEM. Other important features include diseased small BLOOD VESSELS and AUTOANTIBODIES. The disorder is named for its most prominent feature (hard skin), and classified into subsets by the extent of skin thickening: LIMITED SCLERODERMA and DIFFUSE SCLERODERMA. (Experimental Factor Ontology, EFO_0000717)

Genes (86):
HLA-DRA, NOTCH4, HLA-DPA1, STAT4, TNPO3, PSORS1C1, AGER, TNXB, CD247, TNIP1, HLA-DPB1, SOX5, HSPA1L, WHR1, HLA-DQB2, MSH5, GRB10, TSBP1, PRRC2A, ITGAM, OPCML, PXK, KIAA0319L, CDH18, DYSF,
SMAD3, CNDP2, DGKQ, RBMS3, ASAP1, ZNF423, SLIT3, GALNT17, CACNA2D1, LOC100506023, SFSWAP, ARMC9, TSPAN16, IRAK2, NOL10, CHODL, NPAS3, C1QB, SUSD3, CADPS2, FBXO32, HPGDS, LRMDA, JAZF1, IL12RB2,
SAMD9L, ANKS1A, ATG5, AVEN, LINC00305, GRB2, PHRF1, CLCA1, BANP, MACROD2, RAMP1, CNTNAP2, BBS5, GRK4, UPK1B, DPH2, ABCC9, STPG2, TTC7A, RHPN2, TMTC1, PDE4B, ANKRD44, ITPR1, LAMC2,
IKZF3, ICA1, ADARB2, UBE2L3, SORCS2, BANK1, PALM2AKAP2, TMEM39A, RSBN1, FCGR2A, MCAT

Link: http://jjwanglab.org/gwasdb/gwasdb2/gwasdb2/go_trait/DOID:418
